# ferredoxin-NADP+ reductase activity

Organism: Xenopus laevis
Source: Gene Ontology annotations
Aspect: molecular function
Evidence codes: IEA electronic annotation

Catalysis of the reaction: 2 reduced [2Fe-2S]-[ferredoxin] + NADP+ + H+ = 2 oxidized [2Fe-2S]-[ferredoxin] + NADPH.

Genes annotated directly (2):
- fdxr.L (ferredoxin reductase L homeolog): enables, IEA
- fdxr.S (ferredoxin reductase S homeolog): enables, IEA

Identifier: GO:0004324
Synonyms: ferredoxin-NADP reductase activity
Parent terms: is a ferredoxin-[NAD(P)H] reductase activity
